hermaphrodite fertility reduced
Caenorhabditis elegans, WormBase phenotype annotations

Hermaphrodites exhibit a reduction in the production of new individuals owing to defects in gamete competence and/or function compared to control animals.

Identifier: WBPhenotype:0001259
Parent terms: is a hermaphrodite fertility variant
Child terms with annotated genes: hermaphrodite sterile (1062)
Further genes annotated only to more specific terms: 1051

Genes whose perturbation gives this phenotype (26):
- ama-1 (DNA-directed RNA polymerase II subunit RPB1): (RNAi) WBPaper00065275
- C02B10.4 (RRM domain-containing protein): (RNAi) WBPaper00065275
- cap-1 (F-actin-capping protein subunit alpha): (RNAi) WBPaper00065275
- cgh-1 (ATP-dependent RNA helicase cgh-1): (RNAi) WBPaper00004905
- etr-1 (RRM domain-containing protein): (RNAi) WBPaper00051419
- gadr-4 (uncharacterized protein): (RNAi) WBPaper00065275
- gsp-1 (Serine/threonine-protein phosphatase PP1-alpha): (RNAi) WBPaper00065275
- hda-1 (Histone deacetylase 1): (RNAi) WBPaper00065275
- mag-1 (Protein mago nashi homolog): (RNAi) WBPaper00065275
- metl-13 (Methyltransferase domain-containing protein): (RNAi) WBPaper00065275
- ndab-1 (Acyl carrier protein): (RNAi) WBPaper00065275
- par-5 (14-3-3 domain-containing protein;14-3-3-like protein 1): (allele) WBPaper00005079
- perm-4 (PERMeable eggshell): (RNAi) WBPaper00065275
- plk-1 (Serine/threonine-protein kinase plk-1): (RNAi) WBPaper00065275
- prp-21 (uncharacterized protein): (RNAi) WBPaper00065275
- rab-35 (Ras-related protein Rab-35): (RNAi) WBPaper00065275
- rab-5 (small monomeric GTPase): (RNAi) WBPaper00065275
- rho-1 (Ras-like GTP-binding protein rhoA): (RNAi) WBPaper00065275
- rpl-29 (60S ribosomal protein L29): (RNAi) WBPaper00065275
- spe-13: (allele) WB:WBVar00087800
- sqv-8 (Galactosylgalactosylxylosylprotein 3-beta-glucuronosyltransferase sqv-8): (allele) WB:WBVar00090580
- srlf-7 (SXP/RAL-2 family protein Ani s 5-like cation-binding domain-containing protein): (RNAi) WBPaper00065275
- T28D6.10 (ncRNA): (RNAi) WBPaper00065275
- tba-7 (Tubulin alpha chain): (RNAi) WBPaper00065275
- ubql-1 (Ubiquilin): (RNAi) WBPaper00065275
- vha-8 (V-type proton ATPase subunit E): (RNAi) WBPaper00065275
